Compound: rolipram
Species: Homo sapiens
Database: DSigDB
Evidence: text mining of abstracts

Genes named with it (19):
- BDNF-AS (BDNF antisense RNA): PMID 21254300, 23146351, 24642701, 19892321, 19642024, 19642024
- ACKR5 (atypical chemokine receptor 5): PMID 21504754, 23028463, 20152831, 21871511, 23883876
- CASP3 (caspase 3): PMID 23499692, 22830422, 24718279, 20103769, 21123735
- PDE4B (phosphodiesterase 4B): PMID 22529021, 20347962, 21376063, 22865690, 24784567, 21205923
- IL10 (interleukin 10): PMID 23028463, 20558731, 19922425, 19922425, 23869659
- CCL11 (C-C motif chemokine ligand 11): PMID 24718279, 21473902, 22946025, 22946025, 21893690, 21893690
- AURKB (aurora kinase B): PMID 22960580, 22311347, 24815749, 20008267, 24513510, 20487244
- PDE5A (phosphodiesterase 5A): PMID 24855335, 25057848, 21620965, 22001223, 22306745, 22617459
- DDR2 (discoidin domain receptor tyrosine kinase 2): PMID 22355286, 23557064, 22993171, 20338167, 24672454, 22854710
- PDE4A (phosphodiesterase 4A): PMID 20353193, 20353193, 21424298, 23557064, 22993171, 19554392
- CCL24 (C-C motif chemokine ligand 24): PMID 21473902, 22946025, 22946025, 21893690, 21893690
- PDE4D (phosphodiesterase 4D): PMID 20362594, 25050979, 20228279, 23003922, 23534694, 20347962
- SLC25A20 (solute carrier family 25 member 20): PMID 23238576, 21327879, 23849429, 20640406, 20675917, 21733236
- PDE1B (phosphodiesterase 1B): PMID 23483980, 21091648, 23489196, 23077656, 20406625, 24668024
- TNF (tumor necrosis factor): PMID 21184127, 19650853, 20228279, 20820840, 20525198, 20074667
- ADCY8 (adenylate cyclase 8): PMID 23297063, 22790214, 20303939, 22619251, 23849429, 20675917
- IL6 (interleukin 6): PMID 21504754, 20231081, 20231081, 20152831, 21871511
- ALDH7A1 (aldehyde dehydrogenase 7 family member A1): PMID 23557064, 23489196, 23987244, 21327879, 20427672, 23077656
- EPHB2 (EPH receptor B2): PMID 20819076, 24642701, 22311347, 24815749, 21815197, 20600853
